# TFIIF-class transcription factor complex binding

Organism: Drosophila melanogaster
Source: Gene Ontology annotations
Aspect: molecular function
Evidence codes: IBA biological aspect of ancestor; IPI physical interaction

Binding to a general RNA polymerase II transcription factor belonging to the TFIIF complex, one of the factors involved in formation of the preinitiation complex (PIC) by RNA polymerase II.

Genes annotated directly (2):
- TfIIFalpha (Transcription factor IIFalpha): enables, IPI with TfIIFbeta PMID:7596813; IBA
- TfIIFbeta (Transcription factor TFIIFbeta): enables, IPI with TfIIFalpha PMID:7596813

Identifier: GO:0001096
Synonyms: TFIIF-class transcription factor binding
Parent terms: is a RNA polymerase II general transcription initiation factor binding
